GO term: steroid catabolic process
Species: Gallus gallus
Database: Gene Ontology annotations
Description: The chemical reactions and pathways resulting in the breakdown of steroids, compounds with a 1,2,cyclopentanoperhydrophenanthrene nucleus.
Identifier: GO:0006706
Synonyms: steroid breakdown; steroid catabolism; steroid degradation
Parent terms: is a steroid metabolic process; is a lipid catabolic process
Child terms with annotated genes: androgen catabolic process (2); glucocorticoid catabolic process (1); sterol catabolic process (3); vitamin D catabolic process (2)
Aspect: biological process
Evidence codes: IBA biological aspect of ancestor

Genes annotated directly: involved in, IBA (6):
CYP1A1 CYP1A2 CYP1B1 CYP1C1 HSD11B1A HSD11B1B

Further genes annotated to more specific terms (8):
- CYP19A1 (cytochrome P450 family 19 subfamily A member 1)
- CYP24A1 (cytochrome P450 family 24 subfamily A member 1)
- CYP27A1 (cytochrome P450 family 27 subfamily A member 1)
- CYP46A1 (cytochrome P450 family 46 subfamily A member 1)
- CYP7A1 (cytochrome P450 family 7 subfamily A member 1)
- FGF23 (fibroblast growth factor 23)
- SPP1 (secreted phosphoprotein 1)
- YWHAH (tyrosine 3-monooxygenase/tryptophan 5-monooxygenase activation protein eta)
